Organism: Homo sapiens
Source: miEAA, GO Annotations indirect mature

microRNAs (353):
hsa-miR-603, hsa-miR-1915-5p, hsa-miR-203b-3p, hsa-miR-6131, hsa-miR-1206, hsa-miR-153-5p, hsa-miR-140-5p, hsa-miR-6873-3p, hsa-miR-4741, hsa-miR-6802-5p, hsa-miR-1-3p, hsa-miR-6721-5p, hsa-miR-6833-3p, hsa-miR-548c-3p, hsa-miR-21-5p, hsa-miR-218-1-3p, hsa-miR-3149, hsa-miR-92b-3p, hsa-miR-6843-3p, hsa-miR-92a-3p, hsa-miR-329-3p, hsa-miR-616-5p, hsa-miR-4695-3p, hsa-miR-545-3p, hsa-miR-340-5p,
hsa-miR-2115-5p, hsa-miR-3913-5p, hsa-miR-676-5p, hsa-miR-5003-3p, hsa-miR-519a-3p, hsa-miR-4439, hsa-miR-1276, hsa-miR-6814-5p, hsa-miR-1200, hsa-miR-32-5p, hsa-miR-4492, hsa-miR-205-3p, hsa-miR-562, hsa-miR-373-5p, hsa-miR-16-5p, hsa-miR-186-3p, hsa-miR-708-3p, hsa-miR-192-5p, hsa-miR-6855-3p, hsa-miR-142-3p, hsa-miR-5589-3p, hsa-miR-5688, hsa-miR-4780, hsa-miR-152-5p, hsa-miR-4505,
hsa-miR-1912-3p, hsa-miR-650, hsa-miR-1305, hsa-miR-6881-3p, hsa-miR-129-2-3p, hsa-miR-466, hsa-miR-10a-3p, hsa-miR-4422, hsa-miR-942-5p, hsa-miR-4656, hsa-miR-4753-3p, hsa-miR-577, hsa-miR-372-5p, hsa-miR-615-5p, hsa-miR-6829-5p, hsa-miR-6733-5p, hsa-miR-193a-5p, hsa-miR-943, hsa-miR-186-5p, hsa-miR-600, hsa-miR-5189-3p, hsa-miR-17-5p, hsa-miR-302a-5p, hsa-miR-6731-5p, hsa-miR-6079,
hsa-miR-7-2-3p, hsa-miR-5007-3p, hsa-miR-3927-3p, hsa-miR-1243, hsa-miR-6848-3p, hsa-miR-3977, hsa-miR-5187-3p, hsa-miR-3074-5p, hsa-miR-155-5p, hsa-miR-6071, hsa-miR-9-3p, hsa-miR-3934-5p, hsa-miR-4653-3p, hsa-miR-181c-3p, hsa-miR-1468-3p, hsa-miR-25-3p, hsa-miR-450a-1-3p, hsa-miR-30d-5p, hsa-miR-502-3p, hsa-miR-30c-1-3p, hsa-miR-3148, hsa-miR-4796-3p, hsa-miR-6828-3p, hsa-miR-3529-3p, hsa-miR-3122,
hsa-miR-7705, hsa-miR-10b-5p, hsa-miR-1295b-5p, hsa-miR-1303, hsa-miR-1283, hsa-miR-3613-3p, hsa-miR-199a-5p, hsa-miR-6835-3p, hsa-miR-599, hsa-miR-5579-3p, hsa-miR-6826-5p, hsa-miR-6513-5p, hsa-miR-30c-2-3p, hsa-miR-516a-3p, hsa-miR-622, hsa-miR-6812-5p, hsa-miR-589-3p, hsa-miR-200c-3p, hsa-miR-671-5p, hsa-miR-4661-5p, hsa-miR-15a-5p, hsa-miR-6895-3p, hsa-miR-376b-3p, hsa-miR-195-3p, hsa-miR-30c-5p,
hsa-miR-4446-5p, hsa-miR-4705, hsa-miR-4668-5p, hsa-miR-3942-3p, hsa-miR-4498, hsa-miR-627-3p, hsa-miR-877-3p, hsa-miR-26b-5p, hsa-miR-500b-3p, hsa-miR-5697, hsa-miR-582-5p, hsa-miR-3935, hsa-miR-149-5p, hsa-miR-5787, hsa-miR-5001-5p, hsa-miR-433-3p, hsa-miR-516b-3p, hsa-miR-30e-5p, hsa-miR-1294, hsa-miR-5680, hsa-miR-4480, hsa-miR-3663-5p, hsa-miR-19a-3p, hsa-miR-764, hsa-miR-4721,
hsa-miR-6134, hsa-miR-3136-5p, hsa-miR-4513, hsa-miR-7-5p, hsa-miR-6819-3p, hsa-miR-20a-5p, hsa-miR-4446-3p, hsa-miR-4773, hsa-miR-451b, hsa-miR-188-5p, hsa-miR-215-5p, hsa-miR-6831-5p, hsa-miR-495-3p, hsa-miR-6872-3p, hsa-miR-1272, hsa-miR-5695, hsa-miR-199b-3p, hsa-miR-3187-3p, hsa-miR-6815-5p, hsa-miR-6788-5p, hsa-miR-302d-5p, hsa-miR-501-3p, hsa-miR-362-3p, hsa-miR-3941, hsa-miR-367-3p,
hsa-miR-6074, hsa-miR-6841-3p, hsa-miR-483-3p, hsa-miR-519d-3p, hsa-miR-326, hsa-miR-4421, hsa-miR-1976, hsa-miR-526b-5p, hsa-miR-3671, hsa-miR-3691-3p, hsa-miR-8084, hsa-miR-4659b-3p, hsa-miR-6769a-5p, hsa-miR-7158-3p, hsa-miR-26a-5p, hsa-miR-376c-3p, hsa-miR-6877-3p, hsa-miR-124-3p, hsa-miR-4643, hsa-miR-583, hsa-miR-335-3p, hsa-miR-8485, hsa-miR-6739-5p, hsa-miR-6830-3p, hsa-miR-6716-5p,
hsa-miR-506-5p, hsa-miR-887-5p, hsa-miR-93-5p, hsa-miR-19b-3p, hsa-miR-4255, hsa-miR-4291, hsa-miR-34a-5p, hsa-miR-6828-5p, hsa-miR-363-3p, hsa-miR-4701-5p, hsa-miR-302b-5p, hsa-miR-3612, hsa-miR-561-3p, hsa-miR-6857-3p, hsa-miR-3163, hsa-miR-4524b-5p, hsa-miR-106a-5p, hsa-miR-30b-5p, hsa-miR-6819-5p, hsa-miR-7109-3p, hsa-miR-6817-3p, hsa-miR-6507-5p, hsa-miR-96-5p, hsa-miR-107, hsa-miR-654-5p,
hsa-miR-7152-5p, hsa-miR-206, hsa-miR-199a-3p, hsa-miR-4789-3p, hsa-miR-1284, hsa-miR-6069, hsa-miR-646, hsa-miR-4729, hsa-miR-222-5p, hsa-miR-144-3p, hsa-miR-125a-3p, hsa-miR-20b-5p, hsa-miR-2467-3p, hsa-miR-376a-3p, hsa-miR-4435, hsa-miR-196a-5p, hsa-miR-7157-5p, hsa-miR-101-3p, hsa-miR-4524a-5p, hsa-miR-6728-3p, hsa-miR-106b-5p, hsa-miR-7162-5p, hsa-miR-297, hsa-miR-4675, hsa-miR-6757-3p,
hsa-miR-503-5p, hsa-miR-6865-5p, hsa-miR-548b-3p, hsa-miR-26b-3p, hsa-miR-103a-3p, hsa-miR-6884-3p, hsa-miR-3170, hsa-miR-1306-5p, hsa-miR-6744-5p, hsa-miR-4662a-5p, hsa-miR-3665, hsa-miR-6504-3p, hsa-miR-8085, hsa-miR-2278, hsa-miR-29a-5p, hsa-miR-892c-5p, hsa-miR-448, hsa-miR-4670-3p, hsa-miR-548e-5p, hsa-miR-1587, hsa-miR-4659a-3p, hsa-miR-675-3p, hsa-miR-548p, hsa-miR-152-3p, hsa-miR-7110-3p,
hsa-miR-1250-3p, hsa-miR-371a-5p, hsa-miR-4781-3p, hsa-miR-6855-5p, hsa-miR-6748-3p, hsa-miR-548s, hsa-miR-519c-3p, hsa-miR-3153, hsa-miR-541-3p, hsa-miR-3662, hsa-miR-7704, hsa-miR-378a-5p, hsa-miR-502-5p, hsa-miR-7-1-3p, hsa-miR-6769b-5p, hsa-miR-195-5p, hsa-miR-6853-3p, hsa-miR-3620-5p, hsa-miR-196a-3p, hsa-miR-203a-3p, hsa-miR-3192-5p, hsa-miR-4755-3p, hsa-miR-3129-5p, hsa-miR-129-1-3p, hsa-miR-4456,
hsa-miR-6870-3p, hsa-miR-4796-5p, hsa-miR-6838-5p, hsa-miR-3646, hsa-miR-335-5p, hsa-miR-7854-3p, hsa-miR-1279, hsa-miR-6878-5p, hsa-miR-5699-3p, hsa-miR-216b-5p, hsa-miR-138-5p, hsa-miR-4762-5p, hsa-miR-4511, hsa-miR-429, hsa-miR-4316, hsa-miR-6516-3p, hsa-miR-526b-3p, hsa-miR-92a-2-5p, hsa-miR-511-5p, hsa-miR-4264, hsa-miR-371b-5p, hsa-miR-6845-3p, hsa-miR-759, hsa-miR-424-5p, hsa-miR-106a-3p,
hsa-let-7b-3p, hsa-miR-218-2-3p, hsa-miR-31-3p, hsa-miR-4311, hsa-miR-328-3p, hsa-miR-15b-5p, hsa-miR-3654, hsa-miR-30a-5p, hsa-miR-132-3p, hsa-miR-7156-3p, hsa-miR-607, hsa-miR-497-5p, hsa-miR-762, hsa-miR-4310, hsa-miR-588, hsa-miR-4275, hsa-miR-182-5p, hsa-miR-519b-3p, hsa-miR-122b-5p, hsa-miR-200b-3p, hsa-miR-590-5p, hsa-miR-5572, hsa-miR-1285-5p, hsa-miR-3686, hsa-miR-936,
hsa-miR-130b-5p, hsa-miR-4768-5p, hsa-miR-6737-5p

microRNA set: fibroblast growth factor receptor binding (GO:0005104)
